Kinome_2323
Homo sapiens, DSigDB

Evidence: kinase inhibitor profiling, Roche panel

Targets (2):
- GSK3A (glycogen synthase kinase 3 alpha): Ki 5.01187 nM
- GSK3B (glycogen synthase kinase 3 beta): Ki 6.30957 nM
